Organism: Homo sapiens
Source: Enrichr library Rummagene kinases
Set type: gene sets mined from supplementary tables of open-access papers
Resource: https://rummagene.com/

Genes (27):
TIAM1 SERPINB8 ACO1 WNT7A MUC3A RBPJ MUC3B SLC48A1 THBS1 FAM111A ODF2 ACTA2 SLF2 NIPAL3 FLYWCH1 SPON2 HAVCR1 PTPN21 GADL1 TLE1 ATP6V1A SLAIN1 UBAP1 XPO1 LRFN4
RNPC3 SERGEF

Gene list: PMC10243915-uxad037 Suppl Supplementary Table s1a.pdf-49-EPHB3 EPHB3
Study: PMC10243915
